GO term: FNIP-folliculin RagC/D GAP
Species: Saccharomyces cerevisiae S288C
Database: Gene Ontology annotations
Description: A heterodimeric complex that functions as a GTPase-Activating Protein (GAP) Complex for members of the Rag family of GTPases. In the budding yeast, this complex contains Lst4 and Lst7, while the orthologous mammalian complex contains follicular (FLCN) and either follicular interacting protein 1 (FNIP1) or FNIP2.
Identifier: GO:1990877
Synonyms: BFC complex; FLCN-FNIP1 complex; FLCN-FNIP2 complex; FNIP-Folliculin RagC/D GAP complex; Lst4-Lst7 complex
Parent terms: is a GTPase activator complex
Aspect: cellular component
Evidence codes: IBA biological aspect of ancestor; IDA direct assay

Genes annotated directly (2):
- LST4 (Lst4p): part of, IDA PMID:26387955
- LST7 (Lst7p): part of, IDA PMID:26387955; IBA
